GO term: acyl carrier activity
Species: Dictyostelium discoideum
Database: Gene Ontology annotations
Description: Binding an acyl group and presenting it for processing or offloading to a cognate enzyme. Covalently binds the acyl group via a phosphopantetheine prosthetic group and mediates protein-protein interactions with the enzyme conferring specificity. The acyl carrier protein (ACP) presents substrates to enzymes involved in fatty acid biosynthesis or in polyketide secondary metabolite biosynthesis.
Identifier: GO:0000036
Synonyms: ACP phosphopantetheine attachment site binding involved in fatty acid biosynthetic process
Parent terms: is a ACP phosphopantetheine attachment site binding; is a phosphopantetheine-dependent carrier activity
Aspect: molecular function
Evidence codes: IBA biological aspect of ancestor

Genes annotated directly (2):
- DDB_G0286679 (hypothetical protein): enables, IBA
- ndufab1 (NADH dehydrogenase ubiquinone 1, alpha/beta subcomplex): enables, IBA
